INPP4A (Homo sapiens): relations recorded in curated interaction databases

INPP4A interacts with CAPN1 (HPRD) [PMID 9110986]; CD81 (BioGRID) [PMID 23463506]; CUL3 (BioGRID) [PMID 35563538]; CUL5 (BioGRID) [PMID 31253590]; DISC1 (IntAct) [PMID 31413325]; HERC2 (BioGRID) [PMID 26344197]; HK3 (BioGRID) [PMID 33961781]; HNRNPL (BioGRID) [PMID 28611215]; INS (BioGRID) [PMID 32457219]; NTAQ1 (IntAct/BioGRID) [PMID 28514442, 33961781]; NTRK1 (BioGRID) [PMID 25921289]; NXT2 (IntAct/BioGRID) [PMID 28514442, 33961781]; PIK3R1 (HPRD) [PMID 10097090]; PRKN (BioGRID) [PMID 35256949]; SMAD1 (BIND/IntAct/BioGRID/HPRD) [PMID 15231748]; TRIM67 (BioGRID) [PMID 36215168]; VIRMA (BioGRID) [PMID 29507755].